# positive regulation of proteolysis (GO:0045862)

Organism: Rattus norvegicus
Source: miEAA, GO Annotations indirect mature

microRNAs (3):
rno-miR-17-5p, rno-miR-290, rno-miR-29a-3p
